Organism: Danio rerio
Source: Gene Ontology annotations
Aspect: biological process
Evidence codes: IEA electronic annotation

Genes annotated directly (1):
- tyrobp (transmembrane immune signaling adaptor TYROBP): involved in, IEA

Further genes annotated to more specific terms (17):
batf, ccr2, clnk, cxcr2, cxcr3.2, fpr1, ifng1r, il1b, myd88, ptena, ptenb, sbno2a, sbno2b, sgsh, si:ch211-207g17.3, spi1b, syk

GO term: myeloid leukocyte activation
A change in the morphology or behavior of a myeloid leukocyte resulting from exposure to an activating factor such as a cellular or soluble ligand.
Identifier: GO:0002274
Synonyms: myeloid leucocyte activation
Parent terms: is a leukocyte activation
Child terms with annotated genes: myeloid dendritic cell activation (1); myeloid cell activation involved in immune response (10); granulocyte activation (5); macrophage activation (7); monocyte activation (3); mast cell activation (1)
